Organism: Homo sapiens
Source: Harmonizome dataset CTD Gene-Disease Associations
Set type: disease
Association: gene-disease associations by manual literature curation
Measurement: association by literature curation

Genes (23):
NR3C1, FOXF1, CCNO, TNF, IL13, IFNG, CXCL8, IL1B, IL6, IL4, SLC22A2, IL5, NOS2, CYSLTR1, CSF2, CCL5, CCL2, CASP3, CAT, MPO, CCL3, IL10, ABCB1

Gene set: Lung Diseases, Obstructive
Link: http://ctdbase.org/detail.go?type=disease&acc=MESH:D008173
